# SF767-central nervous system

Organism: Homo sapiens
Source: Enrichr library Achilles fitness
Set type: genes whose shRNA knockdown changes the fitness of a cancer cell line more than in other lines
Resource: http://www.broadinstitute.org/achilles

Fitness increased (31):
- ADHFE1 (alcohol dehydrogenase iron containing 1)
- AGAP6 (ArfGAP with GTPase domain, ankyrin repeat and PH domain 6)
- ANGPT2 (angiopoietin 2)
- BCLAF1 (BCL2 associated transcription factor 1)
- CRACR2A (calcium release activated channel regulator 2A)
- ECH1 (enoyl-CoA hydratase 1)
- EIF5A (eukaryotic translation initiation factor 5A)
- EIF5AL1 (eukaryotic translation initiation factor 5A like 1)
- EPCAM (epithelial cell adhesion molecule)
- FBXO15 (F-box protein 15)
- GJA1 (gap junction protein alpha 1)
- GUCY1B2 (guanylate cyclase 1 soluble subunit beta 2 (pseudogene))
- HOXB8 (homeobox B8)
- IFNA13 (interferon alpha 13)
- KLRC4-KLRK1 (KLRC4-KLRK1 readthrough)
- KLRK1 (killer cell lectin like receptor K1)
- LOC731605
- LPAR3 (lysophosphatidic acid receptor 3)
- LPAR4 (lysophosphatidic acid receptor 4)
- MITF (melanocyte inducing transcription factor)
- MUSK (muscle associated receptor tyrosine kinase)
- NPRL2 (NPR2 like, GATOR1 complex subunit)
- NR4A3 (nuclear receptor subfamily 4 group A member 3)
- RABL3 (RAB, member of RAS oncogene family like 3)
- SAFB (scaffold attachment factor B)
- SGIP1 (SH3GL interacting endocytic adaptor 1)
- SKA2 (spindle and kinetochore associated complex subunit 2)
- SP1 (Sp1 transcription factor)
- TMEM14A (transmembrane protein 14A)
- TPO (thyroid peroxidase)
- UBC (ubiquitin C)

Fitness decreased (59):
ABCB5 ABCB7 ACAA1 ACCS ALDH1A3 ATP5MC3 BACH1 BHLHE22 BTG2 CASP8AP2 CDH5 CELSR1 CLSTN2 CNNM4 CRADD DHH DLX3 DPF2 DYNLL1 EFCAB3 EIF2B3 EP300 ETV1 GALNS HRK
ICAM4 IGFBP5 IL26 IQGAP1 LRP3 MAB21L2 MASTL MBOAT7 MLKL MMP28 NFATC3 NIFK OGFOD2 OLIG3 PARP10 PDE6B PGF PLXND1 POLR2K PTENP1 RAB33A RAB43 RALBP1 RNASE4 RPP38
SSBP4 SUB1 TAS2R45 TBL3 THPO UBE3A UCK1 WDR18 ZNF791
